Set: HCC1500
Species: Homo sapiens
Database: Harmonizome dataset CCLE Cell Line Gene Mutation Profiles
Description: disease: primary ductal carcinoma (Cell Line Ontology, CLO_0003639)
Set type: cell line
Association: gene-cell line associations by mutation of gene in cell line
Measurement: gene mutation by hybrid capture sequencing

Genes (74):
ABCA3 ADAM28 ADGRG4 AIFM3 AKAP12 AKAP9 ATM BAG6 BAX BMP2K CAMK1G CARD10 CEP43 CHD1 CLTCL1 CNTN6 CSMD3 CSNK2A1 CTBP2 DYRK1A EDN1 EIF2AK1 EPHA6 ERBB3 ETV1
FANCM FLI1 FLT1 FMN2 GOPC GRIA3 HLF HNF1A ILK ITPR2 KAT6B KLK7 KMT2C MAML2 MAML3 MAP3K1 MAP3K4 MMP20 MSH2 MYH11 NCAM1 NCOA3 NLRP3 NOTCH4 NPR1
NR1H2 OBSCN PAPPA PCM1 PDE4DIP PDZRN4 PIK3CD PMS1 PRKCA PRKCB PRKDC PRP4K RBL2 RECQL4 RPGRIP1 RPS6KA5 SPEG TNIK TNRC6B TPR TRPM7 TTN UBE3B VEGFC
